Compounds and their targets, DrugCentral
Organism: Pseudomonas luteola

clavulanic acid: Beta-lactamase (Q670S6; pIC50 7.44; enzyme)
tazobactam: Beta-lactamase (Q670S6; pIC50 7.4; enzyme)
